Petroselinum crispum: curated Gene Ontology annotations
Source: UniProt-GOA
Evidence codes: EXP inferred from experiment; IDA direct assay; IPI physical interaction; ISS sequence or structural similarity; TAS traceable author statement

chloroplast (cellular component, GO:0009507)
- PcPT (Umbelliferone 6-dimethylallyltransferase, chloroplastic): located in, IDA PMID:24354545

protein-containing complex (cellular component, GO:0032991)
- PAL3 (Phenylalanine ammonia-lyase 3): part of, TAS PMID:9008393
- PAL2 (Phenylalanine ammonia-lyase 2): part of, TAS PMID:9008393
- PAL1 (Phenylalanine ammonia-lyase 1): part of, TAS PMID:9008393

cellular response to UV-B (biological process, GO:0071493)
- PcPT: involved in, IDA PMID:24354545

3,4-dihydroxyphenylacetaldehyde synthase activity (molecular function, GO:0106425)
- AAS (4-hydroxyphenylacetaldehyde synthase): enables, EXP PMID:31682615; enables, EXP PMID:22266321

4-coumarate-CoA ligase activity (molecular function, GO:0016207)
- 4CL2 (4-coumarate--CoA ligase 2): enables, ISS
- 4CL1 (4-coumarate--CoA ligase 1): enables, ISS

amino acid binding (molecular function, GO:0016597)
- PAL1: enables, TAS PMID:9008393

identical protein binding (molecular function, GO:0042802)
- C0HKF5 (Allergen Pet c 1): enables, IPI with UniProtKB:C0HKF5 PMID:32334148

methionine adenosyltransferase activity (molecular function, GO:0004478)
- SMS-2 (S-adenosylmethionine synthase 2): enables, ISS
- SMS-1 (S-adenosylmethionine synthase 1): enables, ISS

phenylalanine ammonia-lyase activity (molecular function, GO:0045548)
- PAL3: enables, ISS
- PAL2: enables, ISS
- PAL1: enables, EXP PMID:8050576; enables, EXP PMID:15548745

prenyltransferase activity (molecular function, GO:0004659)
- PcPT: enables, IDA PMID:24354545

trans-cinnamate 4-monooxygenase activity (molecular function, GO:0016710)
- CYP73A10 (Trans-cinnamate 4-monooxygenase): enables, ISS
